Organism: Homo sapiens
Source: Human Phenotype Ontology gene annotations

Genes with this phenotype in their diseases (1):
- ZP1: female infertility due to zona pellucida defect (OMIM:615774, 2/2)

Phenotype: Absent zona pellucida
Lack of the oocyte extracellular matrix region (zona pellucida). This feature can be observed following follicular aspiration (retrieval of eggs for fertility treatments).
Identifier: HP:6000328
Parent terms: is a Abnormal zona pellucida morphology
